Organism: Rattus norvegicus
Source: Gene Ontology annotations
Aspect: biological process
Evidence codes: ISO sequence orthology; ISS sequence or structural similarity

Genes annotated directly (4):
- Cmas (cytidine monophosphate N-acetylneuraminic acid synthetase): involved in, ISS; ISO
- Gne (glucosamine (UDP-N-acetyl)-2-epimerase/N-acetylmannosamine kinase): involved in, ISO
- Nanp (N-acetylneuraminic acid phosphatase): involved in, ISO
- Nans (N-acetylneuraminate synthase): involved in, ISO

GO term: CMP-N-acetylneuraminate biosynthetic process
The chemical reactions and pathways resulting in the formation of CMP-N-acetylneuraminate, a substance composed of 5-(acetylamino)-3,5-dideoxy-D-glycero-D-galacto-non-3-ulosonic acid in glycosidic linkage with cytidine monophosphate.
Identifier: GO:0006055
Synonyms: CMP-N-acetylneuraminate anabolism; CMP-N-acetylneuraminate biosynthesis; CMP-N-acetylneuraminate formation; CMP-N-acetylneuraminate synthesis
Parent terms: is a nucleotide-sugar biosynthetic process; is a CMP-N-acetylneuraminate metabolic process
